p53
Homo sapiens, Harmonizome dataset GeneRIF Biological Term Annotations

Set type: biological term
Association: gene-biological term associations from literature-supported statements describing functions of genes
Measurement: association by literature curation

Genes (1329):
ONECUT1, VAV1, GSTM1, WDR36, HNRNPC, STC1, ACO2, MAML1, DKK1, HDAC2, TFPT, SMYD2, OPA1, PTGS2, OLIG2, MIR24-1, PLAAT4, CASP8AP2, NDN, NCF2, SIRT7, IFNB1, BTG2, BAG1, AKAP12,
REM2, ERBB2, CTSL, LMO4, CAVIN3, NME1, PADI4, MDK, MIR605, CALR, MAP1LC3A, PLK2, NBN, SPRR3, NRAS, GLIPR1, MKI67, TYRP1, TRAF7, PIP4K2B, OTUB1, HDAC3, AKR1B1, FOSL1, HOXA11,
ULK1, CASP3, DNMT1, KRT5, IP6K2, ACE, BSG, F2R, IL17A, PSRC1, INHA, MITF, EHMT1, POLL, TBX3, AMER1, MIR146A, BIK, DCLRE1C, IRF1, EIF3A, RB1, TFAM, NAPRT, PTCHD4,
MDM4, MSH3, TBPL1, AURKA, CGB7, EIF4G2, NUAK1, PLA2G6, CYCS, SUMO1, HEPN1, TOPORS, EPHA2, HDAC8, MAP3K5, AGTR2, NOX1, NTRK1, CYFIP2, CDC25C, MTSS1, ZNF148, CEACAM3, BAG6, COMMD1,
DUSP1, AIM2, POSTN, LIMK2, AGER, LYN, KSR1, TAX1BP3, G3BP2, ME2, RPL23, PCAT4, UBC, TYR, COL1A2, PHLDA3, KRAS, ZFP36, PRKCD, TRIAP1, ICAM1, SPARCL1, CUL4A, RPL26, RPS6KB1,
ING5, PLAUR, MEG3, SMARCA4, MSH6, CLSPN, GLS2, TTK, ARHGAP1, BCCIP, CDKN2B, PDK2, TGFBI, HSP90AA1, SOCS1, MIR150, PLCE1, NGFR, MIR200C, MAD2L1, PLAGL2, ATF3, SERPINF1, HTATIP2, NKX3-1,
NUP98, CERS6, TOP2A, XRCC1, IKBKB, MMP14, MIR133A1, MT2A, CBL, ZBTB2, CDKN1A, PEBP4, ARL11, HLA-B, ETV6, AKT3, TOPBP1, CCN5, CD58, PRDM1, NSA2, SSB, SOD2, BAK1, ZBTB17,
FXYD3, HSPA5, NAA50, ALDH2, CYP1A1, ARIH2, USP7, ARL2, RPL5, MIR31, MLH1, LGALS3, NES, BANP, TFAP2A, APBB2, RAC1, CUL9, WNT16, HRAS, MUC2, IL4, SIN3A, P4HA2, TBX21,
BECN1, MRPL41, SMURF2, XPO1, YPEL3, PIAS1, PCMT1, MAPK8, NFYC, SMG1, DTYMK, MIR155, IGF2BP3, CHUK, PML, FHL2, TRIM22, TP63, LINC-PINT, UBE3A, NOC2L, GZMK, POLR3B, XBP1, KPNA4,
LY6D, CRYAB, TERT, NOS3, CCND2, FGR, GFI1, S100B, AURKB, ABCB1, MCL1, SH2D1A, PIK3CA, MAPK7, ULBP1, PEBP1, DEK, MIR17, TNFAIP3, MIR130B, ELAVL1, LMNA, NUCLEOLIN, UBE4B, NHEJ1,
PTK2B, MAPK12, CDK5, GBP1, SHC1, BRCA1, LCMT2, PMAIP1, MNT, EIF5A, CHRM3, PAX2, CALM2, RND3, CD44, TNFRSF10B, FASLG, HEY1, PHLDA1, IDH1, TP53, MIR449A, CCND1, HRK, IGF2R,
MIR18B, YEATS4, PANK1, METTL9, ABCG2, CCNB1, PTP4A3, RPSA, DCAF1, HSP90AB1, AICDA, VRK1, CCDC8, ERCC2, PRC1, CITED2, MIR29C, TWIST1, CCR5, BRD7, PDRG1, MIR148B, RB1CC1, IFNGR2, CDKN1C,
MKRN1, TBK1, EHMT2, BGLAP, UBE2A, LBH, RAD50, VHL, HSPB2, OTX2, RELB, DTL, ALOX15, IPMK, MDM2, LETMD1, PTK2, SMAD7, CIAPIN1, IGF1R, PARK7, PSEN1, KDR, CPEB1, DKC1,
RASSF1, MAP2K4, ZAP70, SP1, SEMA3F, RPL29, DICER1, PIN1, SMAD4, ABCC1, PPARD, MAP3K8, BRAF, BMI1, SESN2, PALMD, PTTG1IP, IPO7, E2F7, MIR663A, HCK, ING1, HIPK4, CDC14A, SUPV3L1,
KDM4A, MUL1, KLF9, KITLG, FASN, SGCA, SSBP1, POLB, JMY, TP53BP1, AHR, UTP14A, SLC6A6, MMP2, PRAP1, PHF20, MIR22, ATG13, APAF1, BMX, BRCA2, TRIM13, CEP55, DYRK1A, GSTA1,
KLLN, PLAU, GPR87, PTPN22, ME1, TP53I11, HECW1, SMAD3, HIC1, SULF2, PDCD5, UPP1, ADCYAP1, TRIM59, CUL5, ALOX5, USP22, MIR18A, MMP9, SOD1, PSMD10, PRKCE, UGCG, PCLAF, RNASEL,
PRKN, RBBP6, TGM2, POLR2A, STEAP3, ANKRD11, CFLAR, ACTA2, IGF1, SUB1, MAGI3, LASP1, DUSP26, RPS27, ACP1, EWSR1, PTK6, VRK2, PAX6, AFP, NCOR2, PRDX2, ITGA5, MIR93, RNF34,
RFWD3, KLF17, H1-2, PENK, EZH2, SLC2A1, KAT5, ANXA7, ID1, NEDD8, TIRAP, GABARAP, DYNLL1, IMP3, NR4A2, TTI1, DMTF1, RAB35, TYMP, CDK1, MTBP, TADA3, CXCR4, TRIM28, MTA2,
ABCC4, TXNIP, DDX53, STAT5B, ACLY, ROCK2, ADAM17, UNC5D, PTMA, NTHL1, MIR17HG, IER3, NSG1, PPP1CC, MIRLET7A1, SAFB, ZBTB4, CCNG1, CA9, SUMO2, BUB1B, MIR125B1, DESI2, MAPK1, GPRC5A,
QKI, PROM1, MIR181A2, WEE1, STUB1, LNX1, WRAP53, USP10, HSPB1, PTP4A1, MIR128-1, CHMP1A, ANG, SMARCA2, PPP3R1, SKP2, THAP12, IFI16, MEF2C, CSNK1A1, BCAS2, UCHL1, MIR223, KAT2B, HIF1A,
CTCF, MUC1, ADH1B, TET1, MAPK3, RALA, VCP, DUSP2, CDC42BPA, RHOA, HUWE1, RNF2, CAT, CDK9, LYPD1, CXCR2, UQCC1, KIF11, EEF1A1, MCPH1, BIRC6, YY1, DMD, ADCY2, MIF,
WWP1, LTF, PIK3CG, ANAPC1, ERAP1, FDXR, STAT1, MIR98, MAPK14, ULBP2, FOS, JUP, RUVBL2, MIR124-1, ZNF385B, RCHY1, OSGIN1, ERCC8, RBM5, GLI3, HLA-DQB1, PAX8, GATA1, TAF6, PRG1,
RPS19, PPM1D, IMPDH1, E2F4, SESN1, CASP7, GSN, POLG, L3MBTL1, PPP2CB, NOL3, VEGFA, ATXN3, GMNN, TYMS, STMN1, ITGB1, PTHLH, H3-4, STK11, CTBP1, HSPA4, NACC2, SF3B1, S100A8,
DUSP5, UIMC1, EGFR, YBX1, HSPB7, SLC25A27, IGFBP3, BARD1, CXCL1, HSPA9, CKS2, EGF, XRCC5, MAP1B, KDM4B, MIR885, NUMB, TLR3, CAV2, ARPC1B, TOP3A, EAF2, CDH1, PBRM1, PPP1R13B,
HNRNPK, NLRP10, NUP88, DIRAS3, DYRK2, ZFP36L2, SLC16A1, PRL, RAD51, RPN2, SMARCB1, PPARG, NOX4, ZEB2, FOXO1, CDK2, CDKN2A, ZBTB49, PRMT1, MIR143, MIR25, PPP2CA, PTPA, TOP1, KMT5A,
ESR1, MIR192, ELK1, RPS26, APC, MIR125A, RRM2B, AHSA1, KIF2C, TFAP2C, CD38, RUNX3, POLH, JAK2, SOCS3, LGALS7, GTSE1, BCL2, THRSP, VTCN1, PROC, NFYB, HBFQTL4, DNAJC7, MIR542,
SNW1, IL6, ITGA4, KLF4, NUTM1, RYBP, AKT1, PRKAA2, YAP1, MARVELD1, PRKAA1, MIR1246, CASP5, ESRRA, DAB2IP, E2F1, CREBZF, CD34, ITGB4, HTT, SIRT2, MME, ITGAV, THBS1, PIK3R3,
APOE, DHRS2, RASSF6, PTEN, SRC, GADD45B, DDB2, TNKS, FGFR3, GNL3L, EEF1E1, PRNP, PRODH2, FHIT, KLF6, CTNNB1, IRF5, PAX3, PRIMA1, RALB, DUX4L1, HMOX1, DNM2, RAD23A, PKD1,
NRDC, PDLIM7, CASP6, TCF7L2, BAX, TIMP3, MSH2, MIR215, MIR218-1, SGK1, MIRLET7B, RBM38, MST1, YWHAG, PTPN2, RASA1, TNF, BAIAP2L1, HDAC1, FLOT2, TSPYL2, CDT1, BCL6, RECQL4, CDK6,
CES2, BNIP3, ARID1A, RRM2, POLD2, ESPL1, BMP7, FGF7, AURKC, ARHGEF2, BUB1, HDAC6, TSC22D1, CSNK2A1, EP300, ROCK1, NF1, KAT6A, PIK3R1, RREB1, PIAS3, RPS9, MYCN, TIMP2, GOSR1,
SHH, MIR32, MCM2, BHLHE40, LYAR, PRDM2, PDGFRB, TP53INP1, RPS6KA2, COPS5, DVL2, E2F2, MIR20A, DLGAP5, AIFM1, NFKB1, MIR222, GSTM4, MOS, B4GALT2, DDT, ANXA2, TIMM50, ASAH1, BTRC,
STAT3, UBE2D2, NAMPT, CCNA1, PPP1R1C, UHRF1, FOXF1, SIRT1, TRIM29, CASP9, CXCL8, POU2F1, ARC, OTX1, BAD, RGCC, TBP, SERPINB5, DDX3X, CCNE1, RAP2B, KLF5, IGFBP2, CLU, HDAC5,
CDKN2AIP, TINF2, MED19, XIAP, GUCY1A1, TERF2, MN1, IKBIP, IGH, ARF1, IFNG, BBC3, CDK8, TXN, MIR194-1, CBX8, AR, CIP2A, S100A14, FBXW7, UBE2B, AXIN1, SPP1, PAX5, CCNA2,
APEX1, FBXO5, HSF1, DPYSL4, DCT, ZNF668, MC1R, PDCD4, TNFSF10, DPP7, EIF2AK2, RNA28S5, NFKBIA, KCNIP3, HMGB1, CYP3A4, MORC3, USP11, CGA, OTUD5, ID3, HIPK1, MIR221, EGR1, ARL8B,
BCL3, MET, TTC5, ACACA, RPL6, GAPDH, RPL3, MRPL23, PMS2, ZNF415, MIR520D, WT1, PRKCA, RPS14, S100A4, RBM24, BCL2L12, PPP2R2B, CDK4, CYP2E1, PSME3, RGS13, RFFL, S100A9, HERC2,
SPARC, PIM1, UBD, NFYA, EPCAM, PLAGL1, PRKCZ, RBCK1, THBD, DDIT4, SUV39H1, CDC42, LATS1, USF1, ALDH4A1, MCM5, PIAS4, AGR2, IL24, RAD9A, NPM1, OPRM1, CDC25A, IL18, YWHAQ,
MIR106B, PDGFRA, TFF2, MIR21, SELENOW, PPP1R10, DHX9, USP2, SLC2A3, SVIL, CD82, TRIM39, BACH2, CCL2, TSPYL5, E2F3, ANKRD1, VIM, GNL3, HIPK2, CASP1, MAPK9, CTLA4, MIR122, MIR1915,
MMP1, BIRC5, PPIB, SMO, FAM3B, SETD7, SSTR2, GPNMB, SEPHS1, IPO5, PLAAT3, G3BP1, DHRS3, DDX5, MIR214, ZNF420, MED1, FTMT, MIR302A, PTPN6, MIR519D, FAS, GRK5, ZBTB8A, RBMX,
MDC1, MEN1, TGFA, FOXM1, KMT2A, MTHFR, HSPA1A, WASF2, SEM1, STRAP, TDG, BIRC2, SNAI1, NLRC4, S100A11, MCTS1, PLK1, PAEP, AIG1, CCN1, ARG2, SPATA18, ATM, STK17A, ETV1,
SUSD6, MIR34B, NR4A1, TSG101, HMMR, LOC284685, CCN3, MIR375, S100A1, HEXIM1, SFN, SCO2, EIF2AK3, WRN, NOTCH1, SUMO3, BLM, RPA1, MIR145, DACH1, DDX24, CCN2, RPL30, GADD45A, HDGF,
POLR1A, VASH2, ZMAT3, GDF15, RAB6C, NFKB2, LMO3, XPC, WNT1, MAPK13, CASP2, ALK, IRF3, PPP1R13L, PRDX1, MYO18A, DDX20, TAF3, MAGED1, SYVN1, PERP, NDRG1, NFE2L2, PRKAB1, OMA1,
NFATC2, DHCR24, BCL2L1, MIR504, CAV1, S100A6, TRPC6, NCK1, BTG3, S100A2, PLK3, ZKSCAN4, PIDD1, GSK3A, MAP3K1, ARL6IP5, MVP, AATF, STK4, MLXIPL, CDIP1, PIP4K2A, PTCH1, GTF2E1, DAPK1,
PA2G4, BRD4, BCL2L11, KL, SIN3B, CGB3, TGFB1, LGMN, CKAP4, MYBBP1A, PARP1, GPX1, WWOX, MECOM, MIR107, ULK2, PURA, FBXO42, HOXA10, MYH9, TPPP, DUSP6, TADA2A, ASF1B, CCN4,
ZBTB7C, SEMA3B, PRLR, CABIN1, TERC, SP100, APP, SIVA1, CASP8, NR0B2, RABL6, CDKN1B, MTOR, MAGEA2, COP1, PGR, DPYD, TELO2, GBP2, TNIP1, TXNRD1, BMAL1, CCAR2, RNA18S5, ETS2,
F3, CEBPB, GHR, TGFBR2, ING4, PAF1, FOXP1, ERCC6, FKBP3, TP53AIP1, CHEK2, IL1B, RUNX2, UBR5, CLTC, CUL7, SFTPD, MAD1L1, SERPINE1, GSTT1, NQO2, H2AX, ZNHIT1, FADD, SS18,
IGF2, MYB, HMGB2, USP5, NEWENTRY, RPL11, NANOG, MIR3940, PCNA, MAP9, BID, USP13, DRAM1, XRCC6, OSM, SOX4, ARID3A, SYK, MIR149, MIR661, MIB1, DMC1, RUNX1, FLT3, TRRAP,
POU5F1, RBBP4, PTPN11, DSC3, KRT8, KIT, FOXO3, MAGEA4, ABL1, KDM1A, FBXO11, SUPT7L, CLCA2, PRKDC, AXIN2, ZEB1, TP53BP2, CHCHD4, GNA13, SETD2, GNA12, EPAS1, NGF, SLC5A5, HJURP,
ID4, TRIM8, ID2, SNAI2, NR2E1, MIR34A, TUT1, GLI1, TP53RK, DUT, MAP4, NEUROD1, EGR2, RHOC, MIR203A, MAP2K1, AEN, FGF2, MGMT, DRAM2, GABPA, RTN4, JUN, DDB1, SULT1E1,
MYBL2, NQO1, STAT5A, RPS7, UBQLN2, LATS2, ELANE, SPRY2, XAF1, CCT3, BLCAP, KLRK1, PITX1, CSE1L, SKI, RASSF3, CREBBP, LEP, GFOD3P, NAT2, FPR1, E4F1, TAF1, PLK4, MIR205,
ERCC3, CUL4B, WDR12, KRT14, RASSF5, GSDME, GDE1, CKS1B, VCAN, SIRT3, TNFRSF10A, OGG1, FOXP3, COL4A1, PBK, GSK3B, PEG3, BIRC3, RELA, COPS4, SFPQ, ATR, SENP8, ZBTB7A, SIAH2,
SDCBP, MYC, KDM6B, MSX1, PPM1G, NOP53, ANP32CP, INS, CDC25B, MYO6, PABPC1, UNC5A, RBL2, TIGAR, PINX1, NOS2, MAX, MIR19A, TPR, UBE2D3, ESR2, SLC7A5, ATF2, TRAF2, GFAP,
NDUFA13, MIR106A, PSMD9, PIWIL2, SMAD2, ECD, NEDD4, ING2, CHEK1, PPP2R5C, EIF4E, RORA, MIR182, SIRT6, NUMA1, PSIP1, HMGA2, DAXX, ETS1, TP53I3, MTA1, SIAH1, RPS27A, PTTG1, APOC3,
PRODH, TENT2, CDC6, SLC5A1, RARB, RAD23B, ZMIZ1, RNF38, RPS3, FLT1, UBE2N, TNFRSF10C, TNFRSF11B, TPT1, SPN, EPHX1, PLA2R1, MED17, GSTP1, AKT2, TP73, JUNB, AKR1B10, NCOA2, CD59,
CCDC106, HGF, STAG1, TMPO
